Organism: Canis lupus familiaris
Source: Gene Ontology annotations
Aspect: biological process
Evidence codes: IEA electronic annotation

Genes annotated directly: involved in, IEA (4):
- DNPH1 (2'-deoxynucleoside 5'-phosphate N-hydrolase 1)
- MTAP (methylthioadenosine phosphorylase)
- PNP
- UPP1 (uridine phosphorylase 1)

Further genes annotated to more specific terms (31):
- A0A8I3NBQ2
- A0A8I3NL75
- ACP3 (acid phosphatase 3)
- ADA (adenosine deaminase)
- ADI1 (acireductone dioxygenase 1)
- ADK (adenosine kinase)
- AHCY (adenosylhomocysteinase)
- AHCYL1 (adenosylhomocysteinase like 1)
- AHCYL2 (adenosylhomocysteinase like 2)
- APIP (APAF1 interacting protein)
- DERA (deoxyribose-phosphate aldolase)
- DGUOK (deoxyguanosine kinase)
- ENOPH1 (enolase-phosphatase 1)
- ENPP4 (ectonucleotide pyrophosphatase/phosphodiesterase 4)
- HPRT1 (hypoxanthine phosphoribosyltransferase 1)
- LOC106559724 (cytosolic purine 5'-nucleotidase-like)
- MACROD1 (mono-ADP ribosylhydrolase 1)
- MACROD2 (mono-ADP ribosylhydrolase 2)
- MAPDA (N6-Methyl-AMP deaminase)
- MRI1 (methylthioribose-1-phosphate isomerase 1)
- NT5C1A (5'-nucleotidase, cytosolic IA)
- NT5C1B (5'-nucleotidase, cytosolic IB)
- NT5C2 (5'-nucleotidase, cytosolic II)
- NUDT1 (nudix hydrolase 1)
- OARD1 (O-acyl-ADP-ribose deacylase 1)
- PGM2 (phosphoglucomutase 2)
- PRTFDC1 (phosphoribosyl transferase domain containing 1)
- QNG1 (Q-nucleotide N-glycosylase 1)
- TK1 (thymidine kinase 1)
- URAD (ureidoimidazoline (2-oxo-4-hydroxy-4-carboxy-5-) decarboxylase)
- XDH (xanthine dehydrogenase)

GO term: nucleoside metabolic process
The chemical reactions and pathways involving a nucleoside, a nucleobase linked to either beta-D-ribofuranose (a ribonucleoside) or 2-deoxy-beta-D-ribofuranose, (a deoxyribonucleoside), e.g. adenosine, guanosine, inosine, cytidine, uridine and deoxyadenosine, deoxyguanosine, deoxycytidine and thymidine (= deoxythymidine).
Identifier: GO:0009116
Synonyms: nucleoside metabolism
Parent terms: is a nucleobase-containing small molecule metabolic process; is a carbohydrate derivative metabolic process
Child terms with annotated genes: pyrimidine nucleoside metabolic process (2); ribonucleoside metabolic process (25); 2'-deoxyribonucleoside metabolic process (5); nucleoside biosynthetic process (10); nucleoside catabolic process (9); purine nucleoside metabolic process (29); pyridine nucleoside metabolic process (1)
